GO term: SUMO transferase activity
Species: Xenopus laevis
Database: Gene Ontology annotations
Description: Catalysis of the transfer of SUMO from one protein to another via the reaction X-SUMO + Y = Y-SUMO + X, where both X-SUMO and Y-SUMO are covalent linkages.
Identifier: GO:0019789
Parent terms: is a ubiquitin-like protein transferase activity
Aspect: molecular function
Evidence codes: IEA electronic annotation; ISS sequence or structural similarity

Genes annotated directly (2):
- nsmce2.L (NSE2 (MMS21) homolog, SMC5-SMC6 complex SUMO ligasee L homeolog): enables, IEA; ISS
- rnf212b.L (ring finger protein 212B L homeolog): enables, IEA
